Gene list: RBAK
Species: Homo sapiens
Database: Harmonizome dataset Pathway Commons Protein-Protein Interactions
Description: RB-associated KRAB zinc finger. This gene encodes a nuclear protein which interacts with the tumor suppressor retinoblastoma 1. The two interacting proteins are thought to act as a transcriptional repressor for promoters which are activated by the E2F1 transcription factor. This protein contains a Kruppel-associated box (KRAB), which is a transcriptional repressor motif. Read-through transcripts that include exons from the downstream gene LOC389458 are expressed from this locus. [provided by RefSeq, Mar 2011] (NCBI Entrez Gene Database, 57786)
Link: http://www.ncbi.nlm.nih.gov/gene/57786
Set type: interacting protein
Association: protein-protein associations from low-throughput or high-throughput protein-protein interaction data
Measurement: association by data aggregation

Genes (56):
- C1QBP (complement C1q binding protein)
- ZNF317 (zinc finger protein 317)
- CHD8 (chromodomain helicase DNA binding protein 8)
- HNF4A (hepatocyte nuclear factor 4 alpha)
- ZMYND11 (zinc finger MYND-type containing 11)
- SART1 (spliceosome associated factor 1, recruiter of U4/U6.U5 tri-snRNP)
- ALPP (alkaline phosphatase, placental)
- BEND3 (BEN domain containing 3)
- ZNF462 (zinc finger protein 462)
- RREB1 (ras responsive element binding protein 1)
- ZNF592 (zinc finger protein 592)
- RANGAP1 (Ran GTPase activating protein 1)
- DHX30 (DExH-box helicase 30)
- ZNF8 (zinc finger protein 8)
- OGT (O-linked N-acetylglucosamine (GlcNAc) transferase)
- SMARCAD1 (SNF2 related chromatin remodeling ATPase with DExD box 1)
- RCN2 (reticulocalbin 2)
- ZNF174 (zinc finger protein 174)
- PPP1R10 (protein phosphatase 1 regulatory subunit 10)
- ALDH18A1 (aldehyde dehydrogenase 18 family member A1)
- DDB1 (damage specific DNA binding protein 1)
- SUMO1 (small ubiquitin like modifier 1)
- ADARB2 (adenosine deaminase RNA specific B2 (inactive))
- ZNF362 (zinc finger protein 362)
- ZNF250 (zinc finger protein 250)
- BCKDK (branched chain keto acid dehydrogenase kinase)
- ZFP1 (ZFP1 zinc finger protein)
- FAM120C (family with sequence similarity 120 member C)
- INO80B (INO80 complex subunit B)
- RB1 (RB transcriptional corepressor 1)
- NRF1 (nuclear respiratory factor 1)
- PARP12 (poly(ADP-ribose) polymerase family member 12)
- SPTBN1 (spectrin beta, non-erythrocytic 1)
- CALU (calumenin)
- RCN1 (reticulocalbin 1)
- ZNF331 (zinc finger protein 331)
- H2BC21 (H2B clustered histone 21)
- ZNF687 (zinc finger protein 687)
- ZNF106 (zinc finger protein 106)
- ZNF324 (zinc finger protein 324)
- ZSCAN12 (zinc finger and SCAN domain containing 12)
- ZNF460 (zinc finger protein 460)
- ARID5B (AT-rich interaction domain 5B)
- ZNF768 (zinc finger protein 768)
- CENPV (centromere protein V)
- CHD2 (chromodomain helicase DNA binding protein 2)
- RSBN1 (round spermatid basic protein 1)
- TRIM28 (tripartite motif containing 28)
- STOM (stomatin)
- ZNF124 (zinc finger protein 124)
- POGK (pogo transposable element derived with KRAB domain)
- AR (androgen receptor)
- ZNF552 (zinc finger protein 552)
- ZNF566 (zinc finger protein 566)
- WDR33 (WD repeat domain 33)
- IPO8 (importin 8)
